# GOBP_GENERATION_OF_PRECURSOR_METABOLITES_AND_ENERGY

Organism: Mus musculus
Source: MSigDB 2026.2.Mm, GO biological process

generation of precursor metabolites and energy

Members (508):
Coq10a Fmc1 Ahdc1 Ins2 Cox4i1 Flcn Inpp5k Suclg2 Adpgk Mtfr1 Dnajc30 Mir451a Cox8c Ndufb6 Fam210b Sorbs1 Gsk3b Ndufs6 Dlst Pask Ndufb1 Atg12 Atp5pf Ucp2 Adsl
Adcy10 Gpr180 Gabarapl1 Ndufs1 Gys1 Bcl2l13 Etfrf1 Mup2 Ndufs3 Rasl2-9 mt-Nd6 Aifm1 Pgf Sdhaf4 Cox8a Cox6c Gba1 Abcd1 Atg3 Trex1 Cox5a Pfkl Ppp2ca Mup3 Tcf7l2
Pklr Rbks Htr2a mt-Nd4l Ldhal6b Myog Pik3ca Mc4r Ndufa8 Coq7 Wipi2 Hkdc1 Idh3b Ppp1cb Bpgm Sdhaf2 Aldob Fdx2 Slc4a1 Atg2a Akt1 Stk40 Bdnf Cox6b2 Ndufa1
Pfkm Gfpt1 Pdhb Pdk1 Cox7a2 P2rx7 Mlst8 Cox7b Arl2 Opn3 Pfkp Prlh Prkaa2 Gnmt Cisd1 Ndufs4 mt-Atp6 Foxk2 Gm45837 Ins1 Mir1a-2 Bid Sirt3 Atg5lrt Sco2
Ptges3 Gapdh Pcdh12 Insr Pum2 Prkag1 Ndufv1 Mybbp1a Ndufa2 Bloc1s1 Atg2b Adrb1 Mpi Hk1 Ugp2 Prkag3 Coq9 Igf2 Slc25a51 Hif1a Adra1b Sod2 Ier3 Uqcc2 Pkm
Pygb Atp5po Gpr87 Phkg2 Msh2 Stbd1 mt-Nd3 Il6st Il3 G6pdx Oxct2b Ppp1r3e Per2 Slc25a13 C1qtnf2 Dhrs2 Prkaa1 Sirt4 Cox5b Slc37a4 Nit2 Kl Phkb Uqcr11 Pm20d1
Mcu mt-Nd5 Ndufa4l2 Selenon Atp5f1a Atpsckmt Cox6b1 Fkrp Phka1 Gapdhrt2 Ppara Ndufc1 Trim63 Atp5f1e Etfb Pdp1 Cdk1 Uqcrfs1 Gapdhs Trap1 Idh3g Atp5pd Igf1 Atp5f1b Comt
Plec Gys2 Ndufa9 Wdr45 Oas1e Ndufb4 Taldo1 Rptor Aco2 Mrap2 mt-Co1 Slc4a4 Pdk3 Acadm Aldoa Uqcrc1 Mttp Gyg1 Pdhx Vcp Slc25a33 Tnf Hsd11b1 Ndufb8 Slc25a23
Hk3 Gpi1 G6pc1 Akt2 Tpi1 Tpk1 Fabp1 Aass Cd36 Lipa Pdk2 Cox6a2 Gm58354 Mdh1b Pgls Ucn Tigar Cox6a1 Oas1a Aldoart2 Nfatc4 Mup11 Csl Enpp1 Ak4
Blvra Ogdhl Mtor mt-Nd1 Slc25a12 Mpc1 Stat3 Eno2 Rpia Mir451b Eno4 Nkx1-1 Cox8b Gale Mlxipl Prelid1 Ndufb11 Aldh1l1 Hk2 Bckdk Ndufs2 Sdhd Sdhc Eva1a Pgam1
Ndufs5 Ran Yap1 Ndufs7 Khk Pygm Pgk1 Arnt Epm2a Uqcrc2 Foxk1 Ifnlr1 Wdr93 Lyrm7 Nr1d1 Iscu Wipi1 Prps1 Mdh2 Oas1c Ppif Pnpt1 Actn3 Zbtb20 mt-Nd2
Atp5f1d Fdx1 Pomc Epm2aip1 Tkt Macroh2a1 Tkfc Bcl7a Ndufb10 Pfkfb2 Slc2a6 Pdha2 Crot Mdh1 Il4 Jmjd8 Ide Eno1 Ndufb7 Lepr Nupr1 Cbfa2t3 Ndufa11 Ndp Oas1h
Cat Pdha1 Mup1 Cox7b2 Prps2 Oxa1l Chchd5 Coq10b Cox7a1 Atp5me Cavin3 Pank2 Gnas Dld mt-Co2 H6pd Ndufb5 Ndufa5 Ndor1 Nnt Aifm2 mt-Nd4 Snca Ldhc Uqcr10
Ppargc1a Pgm2 Prkag2 Prdm16 Enox2 Gnpda1 Stard7 Etfdh Gapdhrt Chchd2 Ndufb3 Mpc2 Sucla2 Gck Cldn17 Ndufa12 Cxxc5 Ndufs8 Idh3a Ndufb9 Dnajc15 Slc25a25 Uqcrb Ldha Ndufa13
App Mfn2 Pth Apoc3 Mtch2 Uchl1 Ndufb2 Oas1d Acox1 Fbxo24 Vgf Cox10 Ncor1 Ddit4 Pgk2 Abcc9 4933405O20Rik Ndufa7 Sdhb Esrrb Ppp1ca Hdac4 Pgm1 Cs Nr4a3
Psen1 Rhoa Adgrf5 Sirt6 Aldh1l2 Vps54 Ldhb Rbpj Ppp1r3f Prps1l3 Ppp1r3c Aco1 Hmgb1 Pdpr Ppp1r3b Ifnar1 Suclg1 Atp5pb Htt Uqcc3 Irs2 Chchd4 Prkaca Fxn Galk1
Src Cyct Mtfr1l Mfsd8 Agl Cox7a2l Tefm Atp5f1c Sdha Mup4 Cycs Atp5mf Tktl2 Ogdh Mtln Git1 1700066M21Rik Park7 Pgam2 Pdk4 Nop53 Idh1 Fh1 Fbp1 Prxl2c
Irs1 Mir1a-1 Col6a1 Eif6 Trpv4 Pfkfb1 Trp53 Antkmt Lep Phkg1 Por Ndufv2 Mtfr2 Mup5 Zbtb7a Nfatc3 Oas1f Ndufa3 Stoml2 Etfa L2hgdh S100b Hspa12a Myc Gbe1
Shpk Ndufc2 Cyp1a2 Ndufa6 Mrps36 Thap11 Ppp1r3a Ndufa10 G6pd2 Xpo4 Acacb Dyrk2 mt-Cytb Ifng Galt Phka2 Idh2 Ccnb1 Mcur1 Uqcrh Pfkfb4 mt-Atp8 Eno3 Dlat Nhlrc1
Gpd1 Ppp1r3d a Grb10 Pygl Immp2l Rb1cc1 Pgd Dguok Il10rb Aldoc Vdac1 Ep300 mt-Co3 Tmem135 Wdr45b Cox4i2 Pfkfb3 Dhtkd1 Ogt Shmt2 Ppp1r3g Atp7a Atp5mg Cox7c
Cyc1 Rpe Pink1 Ndufv3 Atp5if1 Gaa Uqcrq Ndufab1

Exact source: GO:0006091
